ALPG (Homo sapiens): relations recorded in MSigDB transcription factor motif sets

ALPG has its expression controlled by ESR1; ESRRA; MAZ.